microRNA: mmu-miR-5127
Species: Mus musculus
Database: DIANA-TarBase v9

Targets supported by HITS-CLIP (2):
Igf2bp1, Sem1
